Organism: Homo sapiens
Source: GenCC gene-disease validity submissions

Genes (1):
- LAMA3 (laminin subunit alpha 3): strong (autosomal recessive, Genomics England PanelApp); strong (autosomal recessive, Labcorp Genetics (formerly Invitae)) PMID:12915477 PMID:16473856; supportive (autosomal recessive, Orphanet) PMID:12915477 PMID:23869449; definitive (autosomal recessive, G2P) PMID:7633458 PMID:8586427; 1 more

Disease: laryngo-onycho-cutaneous syndrome
Identifier: MONDO:0009513
